STK39 (Homo sapiens): relations recorded in curated interaction databases

STK39 interacts with AARS2 (BioGRID) [PMID 35831314]; AATK (IntAct/BioGRID) [PMID 14563843, 35384245]; API5 (BioGRID) [PMID 22863883]; ARX (IntAct/BioGRID) [PMID 26496610]; ATL2 (IntAct/BioGRID) [PMID 26496610]; BAGE2 (BioGRID) [PMID 33961781]; BANF2 (BioGRID) [PMID 33961781]; BRD1 (BioGRID) [PMID 31753913]; C2orf49 (IntAct/BioGRID) [PMID 30021884]; CAB39 (IntAct) [PMID 21423148]; CCNF (BioGRID) [PMID 36114006]; CCT8L2 (BioGRID) [PMID 33961781]; CD46 (IntAct) [PMID 20694009]; CDC25B (BioGRID) [PMID 27432908]; CFTR (IntAct) [PMID 36012204]; CHCHD4 (BioGRID) [PMID 33961781]; CRLF2 (BioGRID) [PMID 33961781]; CST8 (BioGRID) [PMID 33961781]; CSTL1 (BioGRID) [PMID 33961781]; CTNNB1 (IntAct) [PMID 20195357]; CUL3 (BioGRID) [PMID 35563538]; DDB1 (BioGRID) [PMID 31614064]; DEFB136 (BioGRID) [PMID 33961781]; DHFR2 (BioGRID) [PMID 33961781]; EEF1AKMT3 (BioGRID) [PMID 33961781].
STK39 interacts with EFNA4 (BioGRID) [PMID 33961781]; EHD1 (BioGRID) [PMID 22863883]; EP300 (BioGRID) [PMID 33742100]; FKBP9 (BioGRID) [PMID 22863883]; FLNC (BioGRID) [PMID 35831314]; GSN (BioGRID) [PMID 14563843]; GYPA (BioGRID) [PMID 33961781]; HCST (BioGRID) [PMID 33961781]; HEXA (BioGRID) [PMID 35831314]; HIF1A (BioGRID) [PMID 27320910]; HNRNPCL2 (BioGRID) [PMID 33961781]; HSCB (IntAct/BioGRID) [PMID 28380382]; HSPA8 (BioGRID) [PMID 32687490]; HSPH1 (BioGRID) [PMID 14563843]; IL12RB1 (BioGRID) [PMID 33961781]; KLK15 (BioGRID) [PMID 33961781]; KLRG2 (IntAct/BioGRID) [PMID 28514442, 33961781]; LAMP2 (IntAct/BioGRID) [PMID 28514442, 33961781]; LGI1 (BioGRID) [PMID 33961781]; LY86 (BioGRID) [PMID 33961781]; MAPK14 (BioGRID/HPRD) [PMID 10980603, 14563843]; MAPK7 (IntAct/BioGRID) [PMID 31980649]; MBP (BioGRID/HPRD) [PMID 10980603]; MCM2 (BioGRID) [PMID 25963833]; NOL3 (BioGRID) [PMID 22863883].
STK39 interacts with NUBP1 (BioGRID) [PMID 22863883]; NUP210P1 (BioGRID) [PMID 33961781]; OSTM1 (BioGRID) [PMID 33961781]; OTOF (BioGRID) [PMID 14563843]; PCNA (BioGRID) [PMID 22863883]; PLEKHA4 (BioGRID) [PMID 31091453]; PLK1 (BioGRID) [PMID 33500714]; PRKAR1A (IntAct/BioGRID) [PMID 31980649]; PRKCB (IntAct/BioGRID) [PMID 31980649]; PRKCQ (HPRD) [PMID 10980603, 14988727]; PRKN (BioGRID) [PMID 35256949]; PSG1 (BioGRID) [PMID 26186194]; PTGIR (IntAct/BioGRID) [PMID 28514442, 33961781]; QKI (BioGRID) [PMID 33961781]; RAC1 (IntAct/BioGRID) [PMID 31980649]; RAF1 (IntAct/BioGRID) [PMID 31980649]; RAMP2 (BioGRID) [PMID 33961781]; RELL1 (IntAct/BioGRID) [PMID 28514442, 33961781]; RELL2 (IntAct/BioGRID) [PMID 28514442, 33961781]; RELT (IntAct/BioGRID/HPRD) [PMID 16530727, 26186194, 28514442, 33961781]; RHOA (IntAct/BioGRID) [PMID 26496610]; RNF7 (BioGRID) [PMID 33961781]; RPS6KA2 (BioGRID) [PMID 31678930]; SEPTIN2 (BioGRID) [PMID 35831314]; SEPTIN7 (BioGRID) [PMID 35831314].
STK39 interacts with SH2D3C (IntAct/BioGRID) [PMID 31980649]; SH3BGRL (IntAct/BioGRID) [PMID 31980649]; SLC12A1 (HPRD) [PMID 12386165]; SLC12A2 (BioGRID/HPRD) [PMID 14563843, 16669787]; SLC12A6 (IntAct/HPRD) [PMID 12386165, 24655550]; SLC18A2 (BioGRID) [PMID 33961781]; SLC22A4 (BioGRID) [PMID 33961781]; SPP1 (BioGRID) [PMID 22779921]; ST8SIA4 (IntAct/BioGRID) [PMID 28514442, 33961781]; SV2A (BioGRID) [PMID 33961781]; TOMM22 (IntAct/BioGRID) [PMID 28514442, 33961781]; TRIM67 (BioGRID) [PMID 36215168]; TSC22D2 (BioGRID) [PMID 27337956]; TSC22D4 (IntAct/BioGRID) [PMID 26186194, 28514442, 33961781]; WDR6 (BioGRID) [PMID 31614064]; WNK1 (HPRD) [PMID 16669787]; WNK3 (IntAct/BioGRID) [PMID 32707033]; WNK4 (BioGRID/HPRD) [PMID 14563843, 15930150]; XPNPEP1 (BioGRID) [PMID 22863883].
STK39 is in a complex with WNK1 (CORUM) [PMID 17190791].